# Lysine Degradation

Organism: Homo sapiens
Source: PathWhiz, Enrichment Map gene sets

Genes (13):
- AADAT (aminoadipate aminotransferase)
- AASS (aminoadipate-semialdehyde synthase)
- ACAT1 (acetyl-CoA acetyltransferase 1)
- ALDH7A1 (aldehyde dehydrogenase 7 family member A1)
- DHTKD1 (dehydrogenase E1 and transketolase domain containing 1)
- DLD (dihydrolipoamide dehydrogenase)
- DLST (dihydrolipoamide S-succinyltransferase)
- ECHS1 (enoyl-CoA hydratase, short chain 1)
- GCDH (glutaryl-CoA dehydrogenase)
- HADH (hydroxyacyl-CoA dehydrogenase)
- PIPOX (pipecolic acid and sarcosine oxidase)
- SLC25A2 (solute carrier family 25 member 2)
- SLC7A2 (solute carrier family 7 member 2)

Identifier: PW000029
